# mmu-miR-876-3p

Organism: Mus musculus
Source: RegNetwork

Targets (424):
Abca1, Abraxas2, Acp2, Acss3, Actr3b, Acvr1c, Adam10, Adam9, Adamts5, Adamts6, Adcy6, Aftph, AI314976, Akap11, Akirin2, Alg10, Amelx, Amer1, Anapc15, Ank2, Ankib1, Ankrd52, Arhgef28, Arhgef40, Arl13a,
Arl15, Arl6, Arxes1, Atp6ap2, Bach1, Bag4, Baz2b, BC031353, Bcl2l1, Bcl2l2, Bhmt2, Birc6, Bloc1s2, Bmp2, Bnip2, Bod1l, Cacnb2, Cadm3, Calm2, Calu, Camk2n1, Cand1, Casc3, Casp14, Cblif,
Ccl19, Ccz1, Cd2ap, Cdh11, Cdk16, Cebpz, Celf1, Celf2, Cemip, Cep170, Cep350, Chp2, Ciao2a, Ciao2b, Cnot6l, Cntn1, Cops3, Cox8a, Cpne6, Creb3l1, Crisp1, Crot, Csnk1g3, Ctcf, Cul1,
Cul3, Cytip, D030056L22Rik, Dach2, Dcn, Dctn3, Dcun1d3, Ddx3x, Defa20, Defb20, Dennd2b, Dennd4a, Dgat2, Dlgap1, Dnajc22, Dnm3, Dock7, Dok2, Dok4, Dpp10, Dpysl2, Dtna, Dusp16, Ebf1, Eeig1,
Efcab3, Egr2, Eif2a, Eif4g1, Eif4g2, Elavl2, Elovl5, Eml5, Entpd5, Epb41l2, Epb41l3, Epgn, Ephb1, Erbin, Erc2, Erich3, Etfrf1, Ewsr1, Fads1, Faim, Fam114a2, Fam81a, Fas, Fbn1, Fcgbp,
Fgf12, Fgf9, Flna, Fnbp1l, Fndc8, Foxn2, Foxp2, Fras1, Fst, Galnt16, Galnt5, Gata3, Gba2, Gclc, Gclm, Gli3, Glycam1, Gnptg, Golga1, Gpm6b, Gpr85, Gprin1, Grp, Gucd1, Gucy1a2,
Gys1, Hand2, Hapstr1, Hdac4, Hdac7, Hecw2, Hells, Herc4, Hnrnph3, Hnrnpm, Homer2, Hoxd1, Hs2st1, Hsd11b1, Hspa13, Id3, Idh1, Iffo2, Igf1r, Igfbp5, Igsf1, Igsf21, Igsf3, Il2, Il7,
Immt, Invs, Ipo11, Itga1, Itgav, Itm2b, Jade1, Jag1, Kat2b, Katnbl1, Kbtbd2, Khdrbs2, Khdrbs3, Kif2a, Klf6, Klf9, Ky, Lcorl, Lcp1, Lgr4, Lmnb1, Lnpep, Lonrf1, Lrp4, Lsm14b,
Lurap1l, Ly6c1, Ly86, Man1a2, Map3k12, Map3k8, Mbnl3, Med13, Mfhas1, Mfn1, Mgat1, Mier3, Mif4gd, Mllt10, Mmd, Morc1, Mpp2, Mras, Ms4a10, Ms4a13, Msmp, Mtpn, Myl12b, Myo10, Myo1b,
Naa15, Naa20, Ncoa1, Ncs1, Ncstn, Ndst1, Nfat5, Nfe2l2, Nfkbid, Nfkbil1, Ngrn, Nlk, Nlrp3, Nnt, Nog, Npff, Npr3, Nptx2, Nr2c2, Numbl, Nxpe3, Nxpe4, Opn5, Osbpl6, Osbpl9,
Ostm1, Pafah1b2, Pah, Pakap, Pam, Pax8, Pax9, Pbrm1, Pcgf5, Pck1, Pde7a, Pdgfra, Pex7, Pin1, Pipox, Pitx2, Pkn2, Pld2, Plekhg3, Plk3, Plod1, Plscr1l1, Pmp22, Pon1, Ppm1a,
Ppp1cc, Ppp1r9a, Ppp2r3a, Pptc7, Pramel3a, Pramel3c, Prdm1, Prep, Prr14l, Prrg3, Prss23, Psmd11, Ptbp3, Ptp4a3, Ptpn2, Ptprd, Ptprz1, R3hdm1, Rac1, Rad54l2, Rai14, Rala, Rap1b, Rarb, Rbbp4,
Rbm39, Rbm5, Rc3h1, Rdh10, Rfx7, Rgl2, Rnf19a, Robo1, Rp1, Sall2, Sars1, Sart3, Scn8a, Sec22c, Sel1l, Septin2, Serpinc1, Serping1, Sh3gl2, Shroom3, Siah1a, Siah1b, Sim1, Slain1, Slc10a4,
Slc12a9, Slc16a6, Slc24a3, Slc25a16, Slc2a1, Slc30a5, Slc30a6, Slc30a7, Slc36a1, Slc36a2, Slc38a2, Slc39a11, Slc6a6, Slco3a1, Slf2, Slmap, Slpi, Smox, Snn, Snx12, Snx2, Snx25, Snx27, Socs7, Spry4,
Sptbn1, Sptssa, Sra1, Stradb, Sulf1, Susd6, Sys1, Taf9b, Tanc2, Tbc1d22b, Tbca, Tbx20, Tcerg1, Tcf15, Tead1, Tectb, Tet2, Tgfbr1, Thap11, Thpo, Tjp1, Tll1, Tmem106c, Tmem117, Tmem132a,
Tmem178b, Tmem260, Tmem60, Tmigd1, Tmod2, Tnfaip8l2, Tnfrsf21, Tnfsf8, Tpcn1, Trappc6b, Trim33, Trio, Trmt11, Tsc22d2, Tspan12, Tssk2, Ttc39b, Ttk, Ttll3, Ttyh2, Ttyh3, Ubap2, Ube2i, Ubn2, Uqcrfs1,
Usp48, Vegfa, Vezf1, Vpreb3, Vwa3b, Wbp1l, Wdr20, Wdr62, Wif1, Wnk2, Wnt11, Wnt9a, Yes1, Ywhag, Zbtb10, Zc3h11a, Zeb1, Zfp608, Zfp655, Zfp800, Zfp827, Zgrf1, Zhx1, Zp1
